GO term: sexual sporulation
Species: Aspergillus nidulans FGSC A4
Database: Gene Ontology annotations
Description: The formation of spores derived from the products of meiosis.
Identifier: GO:0034293
Synonyms: meiotic spore formation; meiotic sporulation; sexual spore formation
Parent terms: is a developmental process involved in reproduction; is a sporulation; part of meiotic cell cycle
Child terms with annotated genes: sexual sporulation resulting in formation of a cellular spore (46)
Aspect: biological process
Evidence codes: IMP mutant phenotype

Genes annotated directly (1):
- mpkB (mitogen-activated serine/threonine-protein kinase mpkB): acts upstream of or within, IMP PMID:17669651

Further genes annotated to more specific terms (45):
ace1, acnA, ANIA_00556, ANIA_00673, ANIA_01222, ANIA_01267, ANIA_01359, ANIA_01848, ANIA_02224, ANIA_02706, ANIA_02707, ANIA_03148, ANIA_03594, ANIA_04248, ANIA_04570, ANIA_04636, ANIA_04997, ANIA_05028, ANIA_05656, ANIA_07296, ANIA_07902, bimG, candA-C, candA-N, esdC,
fhpA, flbE, gprD, grrA, laeA, lreA, MAT1, MAT2, napA, nudF, phiA, ppoA, rsmA, samB, sar1, sur2, tcsA, tmpA, tubB, velB
